Organism: Homo sapiens
Source: Harmonizome dataset GeneRIF Biological Term Annotations
Set type: biological term
Association: gene-biological term associations from literature-supported statements describing functions of genes
Measurement: association by literature curation

Genes (15):
- SOX2 (SRY-box transcription factor 2)
- GCG (glucagon)
- KLF4 (KLF transcription factor 4)
- NANOG (Nanog homeobox)
- F8 (coagulation factor VIII)
- LIF (LIF interleukin 6 family cytokine)
- NR6A1 (nuclear receptor subfamily 6 group A member 1)
- POU5F1 (POU class 5 homeobox 1)
- PIN1 (peptidylprolyl cis/trans isomerase, NIMA-interacting 1)
- MSTN (myostatin)
- MIR145 (microRNA 145)
- MYC (MYC proto-oncogene, bHLH transcription factor)
- LEFTY1 (left-right determination factor 1)
- DKK3 (dickkopf Wnt signaling pathway inhibitor 3)
- RYR2 (ryanodine receptor 2)

Gene list: ips
